Organism: Homo sapiens
Source: Harmonizome dataset DISEASES Text-mining Gene-Disease Association Evidence Scores
Set type: disease
Association: gene-disease associations from automated text-mining of biomedical literature
Measurement: association by text-mining

Genes (81):
- AQP4 (aquaporin 4)
- MOG (myelin oligodendrocyte glycoprotein)
- MBP (myelin basic protein)
- IFNB1 (interferon beta 1)
- DPYSL5 (dihydropyrimidinase like 5)
- CCNDBP1 (cyclin D1 binding protein 1)
- HLA-C (major histocompatibility complex, class I, C)
- POU4F1 (POU class 4 homeobox 1)
- MAG (myelin associated glycoprotein)
- TNFRSF1B (TNF receptor superfamily member 1B)
- NEFH (neurofilament heavy chain)
- HLA-DRB5 (major histocompatibility complex, class II, DR beta 5)
- CD4 (CD4 molecule)
- CAST (calpastatin)
- CLIP1 (CAP-Gly domain containing linker protein 1)
- RCVRN (recoverin)
- OPA3 (outer mitochondrial membrane lipid metabolism regulator OPA3)
- CNTF (ciliary neurotrophic factor)
- SIRT1 (sirtuin 1)
- GPR15 (G protein-coupled receptor 15)
- RANGRF (RAN guanine nucleotide release factor)
- DOCK3 (dedicator of cytokinesis 3)
- CLDN11 (claudin 11)
- PRLH (prolactin releasing hormone)
- TNF (tumor necrosis factor)
- CCR5 (C-C motif chemokine receptor 5)
- NFKBIL1 (NFKB inhibitor like 1)
- KCNH6 (potassium voltage-gated channel subfamily H member 6)
- MOBP (myelin associated oligodendrocyte basic protein)
- HSPG2 (heparan sulfate proteoglycan 2)
- CAT (catalase)
- HCRT (hypocretin neuropeptide precursor)
- AMPH (amphiphysin)
- CXCR3 (C-X-C motif chemokine receptor 3)
- AIF1 (allograft inflammatory factor 1)
- TNFRSF21 (TNF receptor superfamily member 21)
- ALB (albumin)
- SOD3 (superoxide dismutase 3)
- CD80 (CD80 molecule)
- SYCN (syncollin)
- IL4 (interleukin 4)
- MRAP (melanocortin 2 receptor accessory protein)
- GSAP (gamma-secretase activating protein)
- CHI3L1 (chitinase 3 like 1)
- SAG (S-antigen visual arrestin)
- ARHGEF7 (Rho guanine nucleotide exchange factor 7)
- S100B (S100 calcium binding protein B)
- MAPK1 (mitogen-activated protein kinase 1)
- PNMA2 (PNMA family member 2)
- HLA-DPB1 (major histocompatibility complex, class II, DP beta 1)
- POMC (proopiomelanocortin)
- BDNF (brain derived neurotrophic factor)
- TES (testin LIM domain protein)
- COX8A (cytochrome c oxidase subunit 8A)
- ACRV1 (acrosomal vesicle protein 1)
- MON1A (MON1 vesicular trafficking associated A)
- WDR36 (WD repeat domain 36)
- SLC67A1 (solute carrier family 67 member 1)
- MLN (motilin)
- HESX1 (HESX homeobox 1)
- HEY2 (hes related family bHLH transcription factor with YRPW motif 2)
- OSCAR (osteoclast associated Ig-like receptor)
- CS (citrate synthase)
- OMD (osteomodulin)
- PANX1 (pannexin 1)
- CDK11A (cyclin dependent kinase 11A)
- ACE (angiotensin I converting enzyme)
- MRI1 (methylthioribose-1-phosphate isomerase 1)
- PTGDS (prostaglandin D2 synthase)
- CA2 (carbonic anhydrase 2)
- IFNG (interferon gamma)
- FLNA (filamin A)
- EXTL3 (exostosin like glycosyltransferase 3)
- WDFY2 (WD repeat and FYVE domain containing 2)
- ANG (angiogenin)
- ERBB2 (erb-b2 receptor tyrosine kinase 2)
- CRP (C-reactive protein)
- LYZ (lysozyme)
- VEGFA (vascular endothelial growth factor A)
- LTF (lactotransferrin)
- CP (ceruloplasmin)

Set: optic neuritis
An optic nerve disease that results_in inflammation located_in optic nerve which may cause a complete or partial loss of vision. (Human Disease Ontology, DOID_1210)
